# resistance to chemicals: decreased ((+)-albicanol)

Organism: Saccharomyces cerevisiae S288C
Source: Saccharomyces Genome Database phenotype annotations

Genes whose perturbation gives this phenotype (61):
- ADH1 (alcohol dehydrogenase ADH1): null, homozygous diploid, competitive growth PMID:32548177
- AIM26 (Aim26p): null, homozygous diploid, competitive growth PMID:32548177
- ARV1 (sterol homeostasis protein ARV1): null, homozygous diploid, competitive growth PMID:32548177
- BCY1 (cAMP-dependent protein kinase regulatory subunit BCY1): null, homozygous diploid, competitive growth PMID:32548177
- BRP1 (Brp1p): null, homozygous diploid, competitive growth PMID:32548177
- BUD19 (Dubious open reading frame; unlikely to encode a functional protein, based on available experimental and comparative sequence data; not conserved in closely related Saccharomyces species; 88% of ORF overlaps the verified gene RPL39; diploid mutant displays a weak budding pattern phenotype in a systematic assay): null, homozygous diploid, competitive growth PMID:32548177
- BUR2 (Bur2p): null, homozygous diploid, competitive growth PMID:32548177
- CAX4 (dolichyldiphosphatase): null, homozygous diploid, competitive growth PMID:32548177
- CCT8 (chaperonin-containing T-complex subunit CCT8): null, heterozygous diploid, competitive growth PMID:32548177
- COG1 (Golgi transport complex subunit COG1): null, homozygous diploid, competitive growth PMID:32548177
- COQ6 (putative N,N-dimethylaniline monooxygenase COQ6): null, homozygous diploid, competitive growth PMID:32548177
- CTR1 (high-affinity Cu transporter CTR1): null, homozygous diploid, competitive growth PMID:32548177
- DIA2 (DNA-binding SCF ubiquitin ligase subunit DIA2): null, homozygous diploid, competitive growth PMID:32548177
- DIA4 (putative serine--tRNA ligase DIA4): null, homozygous diploid, competitive growth PMID:32548177
- FYV4 (mitochondrial 37S ribosomal protein mS41 FYV4): null, homozygous diploid, competitive growth PMID:32548177
- GON7 (chromatin DNA-binding EKC/KEOPS complex subunit GON7): null, homozygous diploid, competitive growth PMID:32548177
- GRR1 (SCF ubiquitin ligase complex subunit GRR1): null, homozygous diploid, competitive growth PMID:32548177
- GUP1 (O-acyltransferase): null, homozygous diploid, competitive growth PMID:32548177
- HAP5 (Hap5p): null, homozygous diploid, competitive growth PMID:32548177
- HOR7 (Hor7p): null, homozygous diploid, competitive growth PMID:32548177
- IMG2 (mitochondrial 54S ribosomal protein mL49 IMG2): null, homozygous diploid, competitive growth PMID:32548177
- IML3 (Iml3p): null, homozygous diploid, competitive growth PMID:32548177
- IRC25 (Irc25p): null, homozygous diploid, competitive growth PMID:32548177
- LRO1 (phospholipid:diacylglycerol acyltransferase): null, homozygous diploid, competitive growth PMID:32548177
- MDM12 (ERMES complex subunit MDM12): null, homozygous diploid, competitive growth PMID:32548177
- MON2 (Mon2p): null, homozygous diploid, competitive growth PMID:32548177
- NAT3 (peptide alpha-N-acetyltransferase complex B subunit NAT3): null, homozygous diploid, competitive growth PMID:32548177
- NIP1 (translation initiation factor eIF3 core subunit c): null, heterozygous diploid, competitive growth PMID:32548177
- NOP58 (RNA-processing protein NOP58): null, heterozygous diploid, competitive growth PMID:32548177
- PRS1 (ribose phosphate diphosphokinase subunit PRS1): null, homozygous diploid, competitive growth PMID:32548177
- RAD6 (E2 ubiquitin-conjugating protein RAD6): null, homozygous diploid, competitive growth PMID:32548177
- RIB1 (GTP cyclohydrolase II): null, homozygous diploid, competitive growth PMID:32548177
- RPB4 (DNA-directed RNA polymerase II subunit RPB4): null, homozygous diploid, competitive growth PMID:32548177
- RPB5 (DNA-directed RNA polymerase core subunit RPB5): null, heterozygous diploid, competitive growth PMID:32548177
- RPB8 (DNA-directed RNA polymerase core subunit RPB8): null, heterozygous diploid, competitive growth PMID:32548177
- RPP1 (RNA-binding RNA processing protein RPP1): null, heterozygous diploid, competitive growth PMID:32548177
- RTF1 (RNA polymerase-associated protein): null, homozygous diploid, competitive growth PMID:32548177
- SEC66 (Sec63 complex subunit SEC66): null, homozygous diploid, competitive growth PMID:32548177
- SHE4 (She4p): null, homozygous diploid, competitive growth PMID:32548177
- SNF12 (Snf12p): null, homozygous diploid, competitive growth PMID:32548177
- SNF2 (SWI/SNF catalytic subunit SNF2): null, homozygous diploid, competitive growth PMID:32548177
- SNF5 (Snf5p): null, homozygous diploid, competitive growth PMID:32548177
- SPT7 (SAGA histone acetyltransferase complex subunit SPT7): null, homozygous diploid, competitive growth PMID:32548177
- SSE1 (adenyl-nucleotide exchange factor SSE1): null, homozygous diploid, competitive growth PMID:32548177
- SSF1 (rRNA-binding ribosome biosynthesis protein): null, homozygous diploid, competitive growth PMID:32548177
- STP1 (Stp1p): null, homozygous diploid, competitive growth PMID:32548177
- THO2 (Tho2p): null, homozygous diploid, competitive growth PMID:32548177
- THP1 (Thp1p): null, homozygous diploid, competitive growth PMID:32548177
- TRP2 (anthranilate synthase TRP2): null, homozygous diploid, competitive growth PMID:32548177
- VMA1 (H(+)-transporting V1 sector ATPase subunit A): null, homozygous diploid, competitive growth PMID:32548177
- VMA13 (H(+)-transporting V1 sector ATPase subunit H): null, homozygous diploid, competitive growth PMID:32548177
- VMA5 (H(+)-transporting V1 sector ATPase subunit C): null, homozygous diploid, competitive growth PMID:32548177
- VMA7 (H(+)-transporting V1 sector ATPase subunit F): null, homozygous diploid, competitive growth PMID:32548177
- VPS16 (tethering complex subunit VPS16): null, homozygous diploid, competitive growth PMID:32548177
- VPS33 (tethering complex ATP-binding subunit VPS33): null, homozygous diploid, competitive growth PMID:32548177
- VPS61 (Dubious open reading frame; unlikely to encode a functional protein, based on available experimental and comparative sequence data; not conserved in closely related Saccharomyces species; 4% of ORF overlaps the verified gene RGP1; deletion causes a vacuolar protein sorting defect): null, homozygous diploid, competitive growth PMID:32548177
- VRP1 (Vrp1p): null, homozygous diploid, competitive growth PMID:32548177
- YEL045C: null, homozygous diploid, competitive growth PMID:32548177
- YGR064W: null, homozygous diploid, competitive growth PMID:32548177
- YGR160W: null, homozygous diploid, competitive growth PMID:32548177
- YSP2 (Ysp2p): null, homozygous diploid, competitive growth PMID:32548177

Parent terms: is a resistance to chemicals: decreased
